microRNA set: CDKN2D
Species: Homo sapiens
Database: miEAA, miRTarBase mature

microRNAs (6):
- hsa-miR-331-3p
- hsa-miR-451a
- hsa-miR-215-5p
- hsa-miR-125b-5p
- hsa-miR-192-5p
- hsa-miR-26b-5p
